Transcription factor: AT2G40260
Organism: Arabidopsis thaliana
Source: AGRIS AtRegNet (part 1 of 2)

DAP-seq targets, PMID 27203113 (4555):
AT4G02580, BSK5, PAO2, AT3G58720, AT5G59930, AT4G21500, AT1G68490, AT1G09730, AT1G22330, AT5G52055, AT2G44510, SCAR4, AT4G30600, SDR4, CCD8, AT4G37240, AT3G10250, AT3G60760, TPD1, ASP3, LON2, CP33, MYB68, AT2G10256, MIR169f,
AT5G19970, AT1G45243, AT3G22540, AT2G16000, AT5G19810, AT1G66890, RAD23D, ARAB-1, AT2G16690, AT4G21705, AT1G60095, AT3G06200, PHO1, CHX17, AT5G12880, AT4G08090, CYP96A8, AT3G06125, GSTL1, SUS1, CYP72C1, AT2G28320, ACT3, HIT3, AT1G16040,
KCS9, AT1G20130, AT5G43710, AT5G16070, VEP1, AT3G46380, AT3G56250, AT4G26550, AT4G06530, scpl3, AT2G16980, AT1G09040, AT2G46540, AT5G16200, MIR172e, AT3G27870, CAF1b, PHT3;2, AT4G19510, AT1G26380, AT4G09160, AT5G40700, AT3G23870, PAT1, AT4G08540,
AT1G68600, AT4G30830, AT5G28940, AT3G22920, SYCO ARATH, AT1G22190, AT5G07410, DOF2, AT1G30750, TMT2, AT2G22620, AT1G14450, AGL19, AT2G30380, AT3G22040, CYP83A1, AT3G61310, AT2G23230, IM, AT3G22970, AT4G24060, RPS10, MIR156a, E1 ALPHA, CA2,
AT2G41225, AT2G33720, AGL91, AT5G16610, AT4G24200, AT5G61412, BRG3, AT1G43610, AT3G30740, PAL1, AT4G33985, MEE44, AT3G62270, AT4G20040, PPC3, AT5G11580, AT2G11485, AT4G39170, AT4G37950, OPT3, AT4G25620, APRR2, MYB115, AT1G31780, AT1G26580,
RHD6, rps15ab, IREG1, AT4G02660, AT5G05790, AT1G62950, AT1G20820, XTH28, ILL3, WIH1, AT5G18650, AT1G76520, AT1G79190, AT2G23060, AT5G44582, AT1G30470, AT2G45412, AT3G50376, NEK2, AT1G26798, PI-4KBETA1, ABCG14, eIFiso4G2, AT1G28240, LCR82,
CYP705A24, AT2G33940, PRD1, AT3G10630, AT2G20590, AT2G40230, DREB2B, AT4G32000, AT2G05084, SYP72, AT1G78190, XTH31, AT5G03120, AT5G47390, AT4G29360, KUP7, AT5G50340, AT4G39630, AT2G27505, ALDH3H1, AT5G17540, PTEN1, AT1G22040, AT3G59890, AT5G50460,
AT1G14710, AT1G72100, AT2G31945, AT2G18600, AT4G08872, AT1G68970, AT1G03106, pEARLI4, EMB2762, AT3G14560, AT3G28153, BAG4, AT3G59845, ICK1, AT1G76630, AT3G48344, AT3G42510, GSTU27, PHS2, AT3G28940, SCPL43, AT4G03695, TBL30, AT3G56730, AT2G43260,
AT2G20460, BGLU24, TRM7, AT3G45443, AT4G29240, AT2G29710, AT2G39530, AT2G25780, AT4G06559, AT5G15080, AT2G10800, BGLU41, PUM7, AT1G57906, AT4G00610, AT2G18162, AT5G63170, UMAMIT19, RALFL6, AT3G10195, AT5G34852, AT1G53200, AT1G30050, AT3G50180, THA1,
ROXY2, AT4G36700, GC5, GT13, AT3G02560, LHT7, SPL12, AT2G05020, AT5G39840, AT1G29060, AT3G33187, THO7, AT1G10490, AT2G14280, AT4G20450, AT5G50130, AT5G35732, AT2G02830, BR6OX2, AUX1, AT5G63630, AT3G10912, CLPC1, AT5G49420, AT2G27830,
AT5G44568, PUB22, AT4G06670, AT2G42150, AT3G09980, AT2G22060, AT1G13195, AT2G43230, AT3G49115, LBD33, AT5G26015, AT1G49975, AT1G29720, AT2G37050, AAH, AT3G10910, AT1G29740, AT5G26630, AT1G79130, ROL5, AT3G42190, AT3G43980, AT2G04460, AT1G12423, AT5G27770,
D6PK, emb1997, AT4G11210, PAP3, AtSec20, AT4G36988, AT3G49160, AT4G23460, emb2411, HCS1, AT3G61690, AT5G23650, CPK15, AT1G35435, AT4G11200, AT4G05550, AT4G10990, AT4G12500, ELC-Like, UGT85A4, AT2G45300, AT4G10070, BIM1, RLP35, AT5G58340,
AT4G04100, AT3G45673, AT5G20950, GR-RBP2, AT1G61170, AT3G60340, AT1G65720, AT2G40860, AT5G45490, AT2G31820, AT1G25240, AT3G07720, CAM1, AT5G66370, AT1G32763, AT5G44973, AT2G41580, STR18, PHT1;1, AT4G11175, AT3G11680, WRKY33, SAB, AT4G32820, GATL6,
AT5G10740, iPGAM1, RALFL34, AT5G51845, AT3G29515, UMAMIT43-psi, AT4G03890, AT4G27620, NSL1, MIR169g, AT3G45120, AT1G50210, AT2G19210, AT5G28440, AT3G14890, AT1G10900, ACA2, AT2G40270, AT5G54880, UBP14, MAM1, AT1G48780, AT5G41590, HB-7, AT1G08940,
AT1G66610, AT5G53540, AT5G39471, AT1G48745, FAR1, AHL1, PUB4, AT2G16250, ZFP4, DRS1, AT3G32091, HB34, AT5G25850, AT5G09672, AT1G42580, AT4G15980, AT1G20600, AT1G49230, AT3G44980, AT1G27580, AT5G37473, MOS11, CIB22, AT3G44005, LpxD1,
AT3G24070, AT2G11600, AT1G42650, TRFL1, MYB32, AT1G22720, AT3G29783, AT3G57062, AT4G22790, AT3G57157, AT1G22160, MYB31, AT5G03440, AT3G07180, CYP77A6, MEE55, AT1G30630, PRXCB, AT2G15560, ATG13, AT1G65985, AT2G31700, ARA4, AT5G51580, AT3G54580,
AT2G23650, AT5G22390, EXPA19, AT1G16870, AT3G30320, AT4G09530, SDN2, AT3G07150, LTP3, AT3G45285, AT3G52120, PHF1, FBS3, AT5G25940, AT3G49790, CRK1, ZW2, AT1G70581, AT2G20605, NUDT17, AT2G34730, AT4G07725, AT2G14640, AT1G34570, AT4G14120,
UGT71C2, AT1G32090, CHR24, AT1G01800, AT4G24805, AT3G18170, AT4G15885, AT5G35420, AT2G19440, ERF15, AT4G19360, BAP2, PDIL5-3, AT4G34600, AT3G04732, AT1G23037, SWEET4, AT3G53940, PYK10, AT1G20380, EIN4, TBL4, AT3G53560, AT4G40080, ISPD,
AT2G23270, ACT4, AT5G35470, AtRZ-1c, NLP7, AT5G22020, AT2G25730, AT2G18150, AT1G30925, AT5G42568, AT1G33835, AT1G11660, AT2G22210, HSL1, MIR169a, AT5G22480, AT5G37474, AT1G52087, AT1G26130, AT3G03776, AT1G05170, AT2G31520, AT5G28935, AT3G28960, MYB90,
AT5G32690, AT5G19130, AT5G23170, MYB112, AT5G28605, AT4G03220, AT5G65180, XXT4, AT4G27120, AT3G25400, AT5G42635, SCL30, LYM3, AT4G21363, LACS3, AT4G08132, MYB70, AT5G62890, CAT8, AT4G15940, CYCP4;2, AT5G39430, IQD23, AGO9, GER3,
AT5G41401, AT2G11010, AT1G68185, DIM1A, AT1G67460, XIA, AT1G78170, CBL9, AT3G31023, AT1G44080, FAD8, LARP6a, AT3G22030, GPX6, AT2G29810, SGF29b, AT4G13230, AT5G22930, AT3G51057, AT3G50590, AT5G53205, AT2G40200, TYRDC, AT3G12130, AT1G36790,
AT4G21360, AT2G28401, NET1B, AT1G16445, AT5G53410, RLP5, TSD2, AT5G38840, AT5G19015, AT3G55735, AT5G39865, WRKY19, FD, AT3G42622, AT4G01350, AT1G12064, GRF9, AT5G24890, AT1G44510, RSL4, AT3G21980, AT5G40830, AT1G47765, MIR397a, AT4G05620,
GR-RBP1, AT5G49530, DWF4, AOP1, AT1G27200, OPT1, AT3G01380, AT3G07830, AT3G02740, AT2G14860, AT4G10060, AT2G06750, G3Pp2, AT2G32795, AT5G42200, AT2G04470, AT3G01345, MIR164b, CM3, AT4G22640, DA1, AT5G33000, AT2G25530, AT5G43175, AT1G77540,
AT3G17270, DUF9, AT2G38240, AT1G18900, CYP77A5P, IAA14, AT1G01305, AT4G26620, RXW8, AT3G44630, AT5G47060, AT5G13250, AT1G05960, GIP1, ATL8, DAC, AT2G21465, scpl46, AT5G48790, AT5G52660, AT4G25770, AT2G04870, AT3G42110, AT4G17914, IQD30,
PRT6, AT2G13080, CYP81F3, AT5G02950, AT2G44430, AT3G26930, AT3G49840, LARP1b, TH7, AT2G41451, STOMAGEN, SYTC, RPA, MIR778, AT1G36095, NF-YB10, AT1G32530, AT2G27770, MAPKKK18, AT1G43725, AT3G46500, AT1G33910, AT1G78550, AT2G37030, AT1G36700,
AT3G30200, AT1G02952, AT1G23030, AT1G26710, AT5G04830, AT3G13275, AT5G49525, CYP89A5, AT4G24840, ATRER1A, RLP56, AT2G40260, UCP5, TGA3, AT2G39855, AT5G18260, AT5G20447, AT1G60360, AT1G10690, UGT71B8, XIP1, AT3G25790, AT1G69430, AT3G45570, AT1G60913,
TCP11, EMB1135, AT2G03660, AT4G19420, RUP1, AT3G53550, RK1, PRK6, AT3G49140, AT5G45276, FAH2, AT2G06220, YSL6, GGH3, ATBETAFRUCT4, FUT4, CYP71B28, AT4G06596, AT2G12470, CPL3, AT5G32072, AT5G06890, AT3G23085, AT5G28523, AT4G10490,
SHT, PPOX, AT1G30390, AT2G37900, AT5G46580, AT1G46912, AT1G34419, PAD3, STIPL1, AT1G20060, AT3G58570, AT3G15920, AT5G38300, PDF1.5, EME1A, NANA, AT5G42677, DPL1, AT3G55795, AT3G29140, AT4G15563, AT1G23650, AT1G48230, AT5G03890, AT5G53420,
AT1G07747, MEE26, AT5G28870, AT5G03100, AT2G44500, SYP42, AT4G05510, AT2G13851, AT2G05518, AT2G25480, ERD4, ACD1-LIKE, MIR773a, AT5G24190, PUP19, AT1G31772, AT3G18620, AT1G70390, AT2G28510, PPa3, NPGR1, AT4G27270, AT1G65032, AT4G37250, EMB3147,
CSLG3, AT4G20310, ACO2, AT4G37660, FAR6, AT1G74875, SNG1, AT1G14048, TIC, AT4G32475, AT2G05290, AT1G04800, MTPB1, AT3G47660, AT5G55840, YSL2, AT1G34042, UNE16, FMO1, AT5G54045, AT2G43730, AT2G32550, AT5G27160, AT1G31940, AT2G21250,
AT4G19610, MAMI, AT2G06822, AT3G23950, AT5G37710, AT2G12408, ASN3, CNGC15, AGP16, AT1G49900, HGL1, EMB3108, AT1G78910, AT5G36260, HB23, AT5G41420, AT2G23400, AT5G28230, AT2G06870, AT1G16360, AST91, UCNL, JOSL, AT1G26799, AT1G50670,
AT5G27035, AT5G60800, UBC17, AT3G05500, ESC, AT3G48060, AT3G13820, AT1G72460, AT1G70180, LACS1, RPS11-BETA, AT2G06170, AT4G28290, AT3G12830, AT1G51230, MYB63, AT1G33100, AT1G63055, TRM25, EDM2, CRN, CaS, LDL1, AT4G08240, KU70,
AT2G43630, SUVH9, AT3G25670, AT1G04300, AT2G33220, AT5G35935, CKX7, AT1G23340, AT1G21050, PTAC14, AT5G25240, AT2G04020, AT2G03650, AT2G46460, RPAC43, AT1G66780, AT4G37553, NAC003, AT1G21010, AT1G30016, MES12, AT1G08900, AT1G05870, AT3G44220, SK6,
AT3G29820, AT4G08710, CRK3, RSH3, AT1G20670, AT3G16280, AT2G09795, AT2G29150, AT5G50360, AT2G04220, NPQ1, AT2G40925, AT5G28850, AT1G61665, AT1G36272, AT5G22720, PHB3, AT5G66440, AT1G09812, AT3G59300, AT5G34780, AT1G50720, AT3G16760, AT1G59740, AT1G43150,
ATGRIP, AT4G17975, AT4G07770, KCS12, TPP, CRK7, AT4G20190, EIF4B2, AT4G12530, AT5G45715, AT2G40700, WPP3, AT3G24750, SDG2, AT3G57250, RLP54, PRE1, PLL3, AT1G35365, AT1G08910, RBL, AT1G59722, AT4G32480, AT3G53850, AT5G34870,
PRXCA, AT1G66060, NRT1:2, AT5G05910, SERAT2;1, AT3G43546, APK2B, AT5G06430, AT4G32175, AT5G43040, AT5G46230, AT3G53640, PFS2, AT2G06830, scpl47, AT5G57580, AT2G25690, AT1G61770, AT3G61900, AT5G32628, AT5G19950, FEZ, AT5G22200, RABH1c, AT3G03855,
AT5G18320, SUV2, AT4G17810, AT2G19100, AT2G29870, AT2G28540, AT1G31410, MAKR6, AT5G49448, AT2G11980, AT5G35950, AT2G43120, AT1G67240, TUB2, AT3G60210, XTH32, AT2G31080, TBL16, AGL29, AT3G01572, AT3G44080, AT1G31030, AT5G63130, AT3G05415, QRT3,
AT1G61740, AT1G09470, EXO70A3, MIR168a, AT4G16748, DHS1, AT4G08170, HB26, A/N-InvD, ERD5, AT1G45170, AT3G52980, AT2G33890, AT1G21323, ATM1, AT2G19650, AT5G48270, AT3G19940, AAP5, AT2G12770, AT4G09170, AT2G42960, AT5G16210, AT2G38180, GLR2.7,
AT1G22600, AT1G22470, AT3G05936, AT5G09820, AT3G59840, AT1G54880, SNF7.2, AT2G43500, AT4G01330, AT5G15320, AT1G53420, AT1G60075, AT4G38650, AT1G31319, AT3G62110, AT3G08990, AT1G44125, AT1G02740, ALD1, AT2G15010, CRK12, AT1G15680, AT4G31080, UTR3, AT1G23350,
AT1G33260, AT3G29630, AT1G43270, ATSPS4F, AT2G13990, AT5G41380, AT2G04135, ATHB13, AT3G25450, AT5G38005, AT5G23910, CXE17, PP2-B8, NTL9, SULTR3;2, AT1G62130, HAT22, AT5G53930, AT3G57890, LOX5, ESE3, MPK10, AT2G24580, AT5G47950, AT3G43148,
AT5G15000, AT4G24730, AT5G35510, AT1G04280, AT5G40790, AT1G09880, AT5G46090, SBE2.1, LCR37, DGD2, AT1G37007, EPF2, AGL82, AT4G35410, CHR8, AT1G76840, AT2G41380, AT1G20460, AT1G15200, AT5G56790, CYCD3;1, AT5G49090, SRD2, AT3G48570, AT5G40040,
AT5G45350, TBL38, AT1G09245, AT5G26731, AT5G03590, AT2G18900, EIF4E, AT1G48010, AGL90, ATHB-15, AT1G43624, SPL4, AGO10, AT2G25320, RGA1, AT2G37435, AT1G37095, GlcNAc1pUT2, CHX18, AT4G04990, AT5G28310, AT3G59800, DIC3, PRS, ABCB16,
AT1G27620, AT5G35960, AT5G20370, AT3G25795, AT5G12400, CLC-C, LOG1, AT5G45030, RH39, ABIL3, AT1G05860, MYB12, MIR406, AT2G28280, AT1G11990, AT3G30219, AT4G19750, KCS6, USPL1, FUT6, TPPB, BRG1, AT2G15730, AT1G17744, EMB2768,
SOS2, FAF3, NCED9, AT1G47340, AT3G54680, AT3G44450, AT4G11100, AT4G22750, GATL7, PTAC6, AT1G35890, LRL1, AT5G66890, RR23, AT1G43120, BAG2, APR3, AT5G43560, AT5G28642, AT1G34490, KNAT3, TSL, RLK1, AT5G45650, AT1G06510,
BCAT4, RIC5, AT1G70550, AT2G24170, VOZ1, AT1G69252, AT1G55360, TPS12, CAND1, MYB87, AT2G37950, AT3G17830, AT1G55220, RFL1, AT1G10000, AT4G11750, AT3G31910, AT3G49950, AT5G19290, MEO, NRT2.2, AT5G20670, HOS15, IDD11, AT4G21366,
AT3G62380, RLP37, EEL, AT3G44175, AT4G17765, YUC5, AT4G29930, TRM28, RIPK, PAP5, AT3G56600, GSO1, AT3G51180, MKK6, AT5G64735, WRKY31, G6PD5, RLP46, AT2G32020, AT2G14830, AT4G12010, AT4G11790, HCF106, AT3G57120, RUS6,
RCD1, AT2G17930, HDA15, PEPKR1, AT5G64870, AT2G15410, GATL10, TCP17, AT3G32904, AT5G26840, AT5G22760, AT2G26267, NF-YB5, AT5G59740, PGSIP7, NGA4, AT5G35160, AT3G42148, AT4G39700, AT1G47520, MSH2, cPT8, ARFB1A, AT4G07790, AT2G01023,
PS2, RGXT1, AT1G47280, BRIZ2, AT4G12825, AT2G05760, FQR1, RAP2.6, AT3G17030, MAP65-1, AT4G02180, AT1G30250, AT1G55760, AT2G01580, AT1G15280, TT10, AT2G42690, AT5G49040, AT5G14880, AT5G29613, AT5G28469, AT3G06880, AT1G16560, AT5G35753, BRL2,
AT4G23030, AT1G30150, AT1G60120, AT5G13225, AT1G26460, AT3G19810, AT1G57690, AT4G08790, AT2G24060, AT1G55152, POP2, AT3G43430, AT3G47210, AT3G55310, YKT61, WNK2, ILR2, AT1G02810, AT1G56145, AT4G17800, CYP78A10, SULTR1;1, AT1G08315, AT2G16385, PUT4,
KDR, TPI, AT1G21380, AT5G47940, AT1G56020, MYB41, AT2G25770, AT4G14746, cPT9, AT5G11840, NRT1.7, AT2G16365, AT5G52420, GA2OX4, AT2G04230, AT1G73210, UKL4, AT3G32092, GDU6, AT3G57400, ERF11, AP2, AT2G39650, AT2G34000, AT4G22980,
AT5G09711, AT5G06330, AT3G01513, AT5G38640, AT5G61970, ERD6, WRKY53, AT2G05540, AT2G13320, NPG1, AT5G18220, SKS6, AT1G20750, AT5G03377, AT2G29030, GPX1, MGP, PLDP2, AT2G39782, AT5G45200, RSL2, GCT, ARP4, AUF2, AT1G69680,
CBP60G, LBD10, AT2G15270, UMAMIT17, AT4G17790, AT3G57940, AT1G28630, AT5G47700, SERK5, PAP24, RPL24, AT5G11940, EMB3101, AT4G00342, AT1G12790, AT3G25290, AT5G64220, AT2G27870, GUS2, AtMT4b, AT3G55665, SLY2, PP2-A14, CHLM, AT5G03030,
MGD2, AS1, AT1G21630, AT3G49307, alpha-ADR, IAA7, CYCD5;1, AT1G62050, AT2G20050, AT4G03450, AT1G33709, AT2G44578, AT4G12065, NRAMP2, AT3G04440, AT5G06120, AT5G50780, AT3G42316, LSH4, AT3G42712, EMB3144, LOG8, AT3G24480, KEA6, AT4G18060,
AT5G07800, PHI-1, G3Pp1, AT3G15380, AT1G69420, AT3G33055, AT3G62630, AT1G58025, AT4G08530, APRR6, AT3G26922, AT3G19970, AT1G63820, DAD1, AT1G02681, AT4G36560, AT5G01700, AT2G04690, AT5G36210, AT2G34123, AT1G36070, EXO70H2, NCED5, POP1, UBP8,
ACR9, AT1G74750, AT4G23740, AT5G42500, AT5G35695, AT3G13898, HXK2, MC4, AT4G04050, SDG25, AT2G05610, AT1G46192, AT2G25305, AT3G59670, AT5G16740, PMD2, AT1G62920, CMT3, AT4G33770, ATL4, AGL97, AT1G27240, AT5G39850, AT4G08555, EML2,
GAF1, AT4G19740, AT1G44835, GID1A, AT1G52190, GAE6, TPS8, AT3G09960, MCM8, AT1G56620, AT3G44820, AT2G33690, AT3G47240, ILA, AT4G05030, AT2G44330, AT2G41710, UBP5, AT4G05265, PHT1;5, HB21, AT1G60783, AT1G54200, PPCK1, PWD,
AT1G53190, AT3G29105, AT1G36710, EMB2788, AT4G38940, TOM2A, EIF4B1, AT1G31990, AT5G40310, AT3G45490, CAM8, SKP2A, AT1G43180, AT4G39840, AT2G16835, AT3G04020, AT5G02540, AT1G23330, BRCA1, AT3G24230, ATSK12, AT4G00895, TTL1, AT3G46630, AT4G13450,
AT1G50590, LDOX, AT3G02250, AIF1, AT5G11090, AT1G55230, XBAT31, GPX5, CCOAMT, AT4G05583, ATK4, AT3G46340, AT1G53690, AT4G13580, TRM15, AT2G04395, AT1G61200, AT2G05260, AT1G78150, AT5G47000, AT5G11027, JMT, WIH3, AT5G37250, AT3G01705,
AT3G15480, AT4G16630, AT5G24320, ATG8H, WOX4, VAMP728, AT4G00525, AT1G43250, QUA3, AT3G28705, PARP1, LBA1, ALMT12, AT1G55615, AT1G14120, AT1G61260, KCS13, SFP2, AT4G03030, AT1G01450, AT1G33320, AT5G50120, ICR1, IQD12, AT2G18240,
PHYB, AT3G30814, BS1, AT1G28620, AT2G15500, AT3G42420, PGDH, AT5G37670, WRI1, LPPepsilon2, AT3G16650, AT3G22968, CPK32, AT3G53680, AT1G47570, AT1G66173, CYCD6;1, AT5G49215, AT1G14040, AT3G46960, RTFL4, AT3G03440, GILP, AUL1, AT1G36210,
AT3G17460, AT5G16460, HWS, AT2G06550, AT1G49380, ABF2, PDCB4, HAT14, AT5G11290, NAC080, ARF17, HUA2, AT1G43820, AT2G29910, AT2G25420, MIZ1, AT5G28780, SDD1, AT3G27470, AT1G50970, AT3G42180, AT5G38310, AT3G51090, AT2G43670, SEC1A,
bZIP23, AT4G15990, AT3G15110, AT1G63750, CYP71B27, AT3G28430, PUX1, ATX1, AT5G14690, CNGC13, AT4G13710, ZAT6, AT4G09490, RSL1, AT4G30910, PSK4, AT2G23860, AT5G25970, AR791, PUB29, AT2G07540, AT4G13110, CIPK19, AT3G49770, AGO3,
AT2G10680, AT5G52272, AT3G63320, TINY2, GRP18, CSLA11, AT5G45630, MAX2, AT1G28591, AT1G78250, AT1G36490, AT1G54445, GATA14, AT5G49210, TCH2, PAA2, AT3G52003, AT1G30080, LNO1, AT3G50370, AT3G56408, AT1G24485, AT5G09300, AT1G56400, AT2G34310,
AT2G19840, AT5G01200, AT4G18320, AT5G35560, AT5G34839, PTI1-4, AT4G13620, ADT1, PDV1, PPC2, NAC3, NAGS1, AT4G15053, AT5G32702, AT2G20100, AT1G33130, AT3G42182, ZAT11, AT4G17940, AT2G45340, PLC5, HAP13, MHK, AT1G68735, AT5G53048,
NRT1.8, AT2G12910, TBL10, PDK1, AT5G55660, AT4G16040, KAK, SRS6, AT3G30840, AT5G10620, AT1G58020, AT3G09505, ATAF2, AT2G33205, FWA, AT3G29615, AT1G49460, RTFL8, TRA2, AT2G23520, RABA5d, AT2G18670, AT5G40920, HVA22J, AT2G37660,
AT3G46680, AT2G30540, AT3G14670, MENG, TCP24, ABCG42, AT2G03140, KAN2, AT5G44720, AKR4C11, AT2G19880, CAT2, AT5G44970, AT3G57100, ARL2, AT2G39640, AT5G52050, GRXS17, AT5G41780, AT1G73600, EMB3103, AT1G28030, MAPKKK19, AT1G32460, AT3G29690,
AT2G29220, AT3G16880, MYB114, CHX10, AT4G32130, TRFL10, AT5G45240, AT3G58900, AT5G51310, AT1G73610, CLV1, AT5G59305, AT3G42550, SRC2, AT3G47590, CKX3, AT1G65830, AT3G24460, ftsh3, AT5G21030, AT1G30800, PYL1, AT5G50760, RCK, AT5G54165,
AT2G04063, AT2G05090, AT5G38700, AT3G43870, IWS1, AT4G06646, AT5G67150, CCC1, AT3G28925, AT2G28620, ACR8, bHLH34, AT5G20810, AT3G43330, MIF3, AT5G54890, SHA, AT2G11720, AT5G46600, AT1G20657, GolS3, AT4G14385, ALDH6B2, AT5G27238, MIR840,
AT1G49570, AT1G29000, AT3G27997, AT4G29035, ARG1, AT2G20619, AT1G58390, AT2G24700, MSRB9, AT1G54530, AT2G22155, AT3G42711, AT3G42545, AGL44, AT4G27585, AT2G25150, PIT1, AT3G20870, AT3G15680, AT4G07330, AT4G37175, AT1G68680, MIR173, AT2G14190, MIR395a,
AT4G19390, MSRB6, CSTF64, ckl3, AT1G79290, GDH3, ATCHR12, AT5G24240, AT3G42728, NSP5, RPA2, AT1G21651, AT3G18280, AT3G39935, AT3G04181, CYC1BAT, AT1G78410, SGP1, AT1G27660, AT3G50190, ABCA3, AT5G44600, AT1G09935, CYP705A3, AT5G63410,
AT5G22550, AT3G46360, AT1G51970, FAR8, AT2G44000, AT3G02160, UGP1, AT5G26990, AT3G04760, AT3G44171, AT1G13850, AT5G42420, AT2G05230, AT2G22660, PK3, AT1G60370, RL4, FES1, AT5G13070, AT4G07336, RST1, GAD2, AT5G67610, SPL14, AT1G65810,
CYCB2;1, AT1G14780, AT4G30260, AT1G47320, PIRL4, AT4G02489, FMO GS-OX5, AT1G05650, AT1G16430, AT2G07740, AT5G15180, AT1G50630, AT5G27990, AT3G44640, ERF-1, MIR172a, AT2G16550, AT5G24580, EDD1, CRT3, AT4G20730, AT1G65481, GGH1, ABA3, AT3G05050,
PGL2, SDG40, AT5G59845, AT2G15695, bZIP5, CASP5, AT3G42471, DMC1, MBD02, CYCB1;5, AT5G02220, AT1G12672, AT4G18425, AT1G27850, AT5G49430, AT4G18596, AT5G19350, ARO3, AT5G35430, AT1G61180, AT3G42186, AT1G03440, CNGC1, AT2G32970, AT2G22030,
DXR, AT3G50301, AT1G49960, DMP1, MEE38, AT5G35805, AT5G37960, AT1G37275, AT1G66345, MIR161, PEPC1, AT4G05585, VTC5, AT5G61530, AT1G51810, AT4G18310, ATMYC1, AT1G48650, AT3G24250, AT2G32870, AT2G30530, FAR5, CLE5, AGP15, CNGC19,
AT3G54500, MUB5, TOM20-4, SS1, AT3G19790, AT3G10880, AT4G06748, LCR, MOT1, AT3G08490, PAH1, AT1G12725, AT5G02170, BAM1, AT3G46410, BHLH92, AT5G18540, AT1G50325, AT4G34950, AT1G32045, AT1G43260, AT2G05410, AT4G08867, AT5G42610, DRB2,
AT3G60420, AT3G30120, AT2G29610, AT4G32190, HB-1, AT2G17460, CIPK17, AT5G04020, AT1G27690, NAC100, AT4G12830, AK-HSDH I, AT3G24715, TRM30, ASG5, AT1G26720, AT4G23000, AT1G75460, AT1G65190, PPCK2, AT2G04047, LCR58, AT1G02990, Phox3, XIG,
AT5G26090, AT1G65484, AT2G11005, AT1G45832, AT2G06500, CDS2, HB18, AT5G12420, NPR4, AT1G17860, AT3G13610, AT2G17525, AT5G01010, AT1G37162, AT1G64235, AT3G21680, AT4G08053, AT3G56275, AT5G28627, AT5G19720, AT5G11620, AT3G42230, CID4, AT5G22160, WVD2,
AT1G14330, AT5G42405, UCN, RABG3c, AT1G80960, AG, AT2G43261, AT1G09170, AT1G33415, AT5G34623, ATC, AT2G33550, AT5G42070, AT3G44713, AT3G43730, AT4G06597, MYB111, AT1G35513, SCPL9, ALDH5F1, AT5G66430, AT3G02715, AT3G62725, CLE11, AT1G50570,
Cpn60beta4, AT4G34560, AT3G20300, AT3G29255, AT5G38650, AT4G18330, MIF1, MYB47, AT3G17850, AT2G31370, TLP5, AT1G29270, PAB1, AT4G29890, AT5G45840, ORC5, AT5G41400, SCRL2, AT3G30300, AT1G33190, XTH10, AT4G08610, AT2G11410, AT5G54660, AT4G01290,
AT1G55700, AT1G22030, RR2, GolS1, MYB108, AT1G29290, AT5G41505, AT1G62870, RR16, AT1G61540, AT5G28190, NAC076, AT3G30715, AT3G33555, PFK3, AT4G11655, DPBF2, RBOH F, LCR73, AT5G56840, AT4G35610, AT1G51850, AT1G14240, PUP11, CIPK18,
WRR4, FAD3, AT1G67600, AT1G30890, AT2G21640, AT1G27008, AT1G72960, AT1G35990, AT3G28155, SUC1, AT4G06525, AT1G08670, AT5G52720, AT5G49138, ERF1, AT1G17300, AT2G04650, AT1G75480, AT2G05690, AT4G22250, AT1G29660, BBX13, AT1G11700, MIR827, AT4G03063,
PAB7, AT5G19090, SYTB, AT5G53451, RGF2, TTG2, AT5G42640, GAI, ADS1, AT4G23215, SVR3, HSL2, MTR4, AT1G71865, AT1G63490, AT2G20740, AT1G37110, ATH9, UGT75B1, TAG1, AT1G73900, SK41, AT3G54120, AT5G37732, AT2G37470,
SIGE, WRKY2, AT5G11410, AT3G44940, AT5G03406, AT1G51802, AT5G06440, LOG7, ASL5, AT2G05985, PK1, CYP702A7P, CUL3B, AT1G80530, AT4G18950, AT2G27060, AT1G12600, AT3G30719, AT5G67390, AT1G17940, AT3G58390, AT5G52880, AT2G37930, AT2G30690, AT1G36350,
TMN1, TCP3, AT5G51730, AFH14, BCA3, AT3G17261, AT5G44705, UGT84A3, UCL1, AGL26, NHX4, AT5G65850, AT1G08310, NIP5;1, AT3G46950, RAV1, AT3G03500, ATL5, PDCB5, AT1G36185, AT1G43310, MYB61, AT2G25870, AT2G23790, AT2G16225,
BAM2, AT4G33900, AT5G26670, AT4G31330, AT5G51260, AT3G28157, AT1G28510, AT3G22345, AT4G20230, MIR860, AT5G48610, AT1G10750, AT4G20006, AAP4, RABA6a, CYP79B3, AT5G05640, AT5G40050, RALFL20, AT1G71870, AT3G29634, AT2G43450, AT1G18910, AT3G44935, RLP31,
UGP3, BSK7, SUFE2, AT4G14165, ARF1A1C, APG9, IPK1, HSF4, AT3G43420, DDF1, AT1G61685, AT5G35290, scpl4, AT4G08280, SOS3, AT5G59700, AT4G10603, LAG13, AT3G03970, AT3G22350, AT2G16019, AT2G07362, AT5G06400, AT4G26630, AT5G43211,
AT4G22870, TOPII, AT2G07620, AT3G17230, AT3G28420, PQL3, AT5G18490, PIN1, AT4G07810, AT1G02210, AT4G15660, ACS10, AT5G60270, SOM, XYLT, LPA2, AAP1, AT5G53960, AT2G34540, AT5G32470, AT5G16110, PHOS34, AT3G47610, AT1G11765, AT5G34925,
GLX2-5, ACS8, AT1G57760, SPL9, AT4G35240, AT3G27860, AT5G51780, AT4G31110, AT2G18890, PHO1;H1, AT5G39785, AT3G43444, SULTR3;1, GATL3, AAP8, LTPG2, AT4G13000, FTSH8, PUB26, UNE4, AT1G76510, WAG1, ZW18, FTRA2, AT4G08110,
BETA-OHASE 2, AT5G03880, AT5G38390, EXPA1, SPL7, AT2G27720, AT4G18335, AT1G75610, AT1G29965, AT1G28400, VHA-A2, AT5G22355, AT3G30460, AT4G08028, AGP41, CYP71A15, AT1G55770, AT3G29767, AT4G29950, AT1G57830, XTH15, AT3G03405, LCR30, CLO4, AT5G53800,
AT1G66900, SVL3, AT1G31175, AR781, SBT3.3, WRKY12, PSK6, AT4G30040, AMT1;4, AT5G43830, LYK4, AT1G68160, AGD4, AT2G31800, GLN1;4, AT1G20790, AT1G05140, AT5G61490, AT4G19430, GYRB2, AT4G13150, MES17, AT4G31615, MYB97, MMD1,
AT1G06020, AT1G74730, AT1G21320, AT1G28020, AT1G60590, AT4G15700, CYP735A2, AT3G15870, MCA2, NAC095, AT5G33421, AT4G38760, AT1G79520, ROPGEF9, AT5G14480, AT4G06549, VPS9B, AT3G44390, AT1G72800, AT2G35470, AT2G12000, IPS1, AT1G60340, MYB7, AT2G29590
